Phenotype: increased histone H3-K9 dimethylation at centromere inner repeat during vegetative growth
Species: Schizosaccharomyces pombe
Database: PomBase single-locus phenotype annotations
Description: A cellular process phenotype observed in the vegetative growth phase of the life cycle in which the dimethylation of lysine at position 9 of histone H3 in centromere inner repeat regions occurs to a greater extent than normal.
Identifier: FYPO:0000875
Synonyms: increased histone H3 K9 dimethylation at centromere inner repeat during vegetative growth; increased histone H3-K9 dimethylation at centromere imr during vegetative growth; increased histone H3K9 dimethylation at centromere inner repeat during vegetative growth; increased histone H3K9me2 at centromere inner repeat during vegetative growth; increased histone lysine H3 K9 dimethylation at centromere inner repeat during vegetative growth
Parent terms: is a abnormal histone H3-K9 dimethylation at centromere inner repeat during vegetative growth; is a increased histone H3-K9 dimethylation at centromere during vegetative growth

Genes whose perturbation gives this phenotype (4):
- msc1 (Swr1 complex histone demethylase subunit Msc1): msc1delta (deletion, Chromatin immunoprecipitation experiment) PMID:19164572
- leo1 (RNA polymerase II-associated Paf1 complex protein Leo1): leo1delta (deletion, Chromatin immunoprecipitation experiment) PMID:25972440; leo1delta (deletion, Other) PMID:25972440
- eri1 (double-strand siRNA ribonuclease Eri1): eri1delta (deletion, Chromatin immunoprecipitation experiment) PMID:16797182
- lsd1 (histone demethylase SWIRM1): lsd1delta (deletion, Chromatin immunoprecipitation experiment) PMID:17434129
